Organism: Drosophila melanogaster
Source: Gene Ontology annotations
Aspect: biological process
Evidence codes: IBA biological aspect of ancestor; ISS sequence or structural similarity

Genes annotated directly (2):
- Amacr (Alpha-methylacyl-CoA racemase): involved in, IBA
- CG33090 (uncharacterized protein): involved in, ISS

GO term: bile acid metabolic process
The chemical reactions and pathways involving bile acids, a group of steroid carboxylic acids occurring in bile, where they are present as the sodium salts of their amides with glycine or taurine.
Identifier: GO:0008206
Synonyms: bile acid metabolism
Parent terms: is a steroid metabolic process; is a monocarboxylic acid metabolic process
